Organism: Mus musculus
Source: MSigDB 2026.2.Mm, GO biological process

Members (16):
Dio3, Gnat2, Rp1, Rorb, Pde6c, Ahi1, Mir182, Mir124a-1, Hcn1, Crb2, Mir124a-2, Mir96, Cnga3, Thy1, Cabp4, Mir183

Set: GOBP_RETINAL_CONE_CELL_DEVELOPMENT
retinal cone cell development
Exact source: GO:0046549
